# CardiacCells_Haag09_64genes

Organism: Homo sapiens
Source: GeneSigDB
Tissue: Cardiac Cells
Study organism: Human
Platform: affy_U133Plus2
Source paper: PMID 20013794, Table31

TABLE III. Microarray Analysis of Genes Involved in Heart Development (GO 0007507) and Muscle Development (GO 0007517) showing genes whose expression was detected as 100% present in CAP cells and/or MSC and/or normal donor human dermal fibroblasts

Genes (62):
- COL6A3 (collagen type VI alpha 3 chain)
- TK1 (thymidine kinase 1)
- FBN1 (fibrillin 1)
- EMD (emerin)
- SRI (sorcin)
- FHL3 (four and a half LIM domains 3)
- TBX5 (T-box transcription factor 5)
- SGCD (sarcoglycan delta)
- MEF2D (myocyte enhancer factor 2D)
- TAGLN (transgelin)
- MUSK (muscle associated receptor tyrosine kinase)
- CSRP2 (cysteine and glycine rich protein 2)
- VAMP5 (vesicle associated membrane protein 5)
- CITED2 (Cbp/p300 interacting transactivator with ED-rich tail 2)
- PDLIM5 (PDZ and LIM domain 5)
- ITGA7 (integrin subunit alpha 7)
- ERBB2 (erb-b2 receptor tyrosine kinase 2)
- FHL1 (four and a half LIM domains 1)
- TTN (titin)
- MTSS1 (MTSS I-BAR domain containing 1)
- MEF2C (myocyte enhancer factor 2C)
- MRAS (muscle RAS oncogene homolog)
- GJA1 (gap junction protein alpha 1)
- FGF2 (fibroblast growth factor 2)
- MBNL1 (muscleblind like splicing regulator 1)
- SPEG (striated muscle enriched protein kinase)
- DVL1 (dishevelled segment polarity protein 1)
- LAMA2 (laminin subunit alpha 2)
- ECE2 (endothelin converting enzyme 2)
- ITGA11 (integrin subunit alpha 11)
- TGFB2 (transforming growth factor beta 2)
- TAGLN3 (transgelin 3)
- TCF12 (transcription factor 12)
- SGCE (sarcoglycan epsilon)
- EGR3 (early growth response 3)
- MKX (mohawk homeobox)
- SMTN (smoothelin)
- TAGLN2 (transgelin 2)
- GATA6 (GATA binding protein 6)
- EVC (EvC ciliary complex subunit 1)
- CAPN3 (calpain 3)
- SGCB (sarcoglycan beta)
- SIX1 (SIX homeobox 1)
- MTM1 (myotubularin 1)
- SHOX2 (SHOX homeobox 2)
- OAZ1 (ornithine decarboxylase antizyme 1)
- MKKS (MKKS centrosomal shuttling protein)
- POPDC1 (popeye domain cAMP effector 1)
- DMD (dystrophin)
- PTEN (phosphatase and tensin homolog)
- TCF25 (TCF25 ribosome quality control complex subunit)
- TEAD4 (TEA domain transcription factor 4)
- PLCE1 (phospholipase C epsilon 1)
- MEF2A (myocyte enhancer factor 2A)
- NCOA6 (nuclear receptor coactivator 6)
- MAPK12 (mitogen-activated protein kinase 12)
- HBEGF (heparin binding EGF like growth factor)
- MEF2B (myocyte enhancer factor 2B)
- UTRN (utrophin)
- GATA4 (GATA binding protein 4)
- DVL3 (dishevelled segment polarity protein 3)
- AEBP1 (AE binding protein 1)
